# DUXA (double homeobox A)

Organism: Homo sapiens
Source: ChEA3 tissue library, liver
Content: genes co-expressed with the factor in samples of this tissue

Co-expressed genes (300):
TRAV20, NIFKP3, RP11-474C8.3, RP4-803A2.1, GLRA4, RSU1, TMEM91, PXT1, RD3L, MLH3, AC107083.1, TRHR, ANKDD1B, THEM5, CTC-260E6.9, GLYATL2, PDE6H, ASS1P1, S100Z, OST4, CKLF-CMTM1, AGBL5, H2AC6, RP3-477M7.5, MAP3K7CL,
ZNF438, CMTM1, FRMD3, AC011380.8, CMTM2, NAT8B, MCEMP1, CDC14C, RP11-423F24.3, ACCSL, OR2B6, NT5C3AP1, ACRBP, WHAMMP2, RGS10, OR5M8, CAVIN2, CPNE5, CTD-2193P3.1, H3C10, PLCH1, APOOP5, LMOD3, GNG11, OR7E36P,
MTND1P29, TRBV7-4, RAP2B, AC008074.5, PRUNE1, SRSF6, MIR1199, PPP1R17, PADI4, RGS18, DDX11L16, OR2B2, PIP4K2A, AC008155.2, CLEC4A, MMD, MARK2P4, MED12L, RP11-798K23.5, KIF28P, AP000357.4, TUBB1, AKAP19, VN1R110P, SPX,
CCL5, GLYATL1P1, TRPC2, BEND2, PPBPP2, SPANXN4, OR2L13, RP11-368N21.1, TMEM40, TPT1P4, WHAMMP3, SVIP, METTL21EP, LGALS12, NT5C3A, STMP1, GP6, PTPN18, PRR29, CLUHP8, CCT6A2P, TRBV7-5, HSPB3, CTD-3214H19.16, MARCHF2,
TUBA8, RPA1, BANK1, PSTPIP2, TRAPPC3L, RP1-34B20.4, MNDA, RP11-421K23.1, PDCD10, ENKUR, YPEL5, TREML3P, PRIMPOL, CMTM5, SMIM5, SAXO6, RP11-569D9.5, SLC18A2, GNG8, PTCRA, SCFD2, AP003068.18, GP9, GGTA1P, F13A1,
STON2, TLR5, LY6G5C, PF4, P2RY12, TREML4, EMC3, LILRA4, TLK1, CCT6A3P, PLEKHA8P1, GNGT1, CTD-2547E10.3, RP11-420K14.2, RP11-44F14.1, EFHC2, KRT32, RP11-293B20.2, CD28, PIP4P2, RP11-578F21.9, ZGLP1, H2BC21, CNST, CRBN,
RP11-142C4.4, LIMS3, UBXN11, FREM3, SECISBP2, CHRNA2, RP11-719K4.7, CLEC4C, RAB37, DAPP1, GP1BA, GSTA12P, ATL1, DNM3, EVI2A, LSMEM1, SEC14L5, SH3BGRL, DNAH12, RARRES2P4, RP11-701I24.1, BEX3, ZNF185, C12orf76, TRAPPC1,
C6orf62, INKA1, MPIG6B, CA2, KY, TRAPPC2, SV2C, GRAP2, RP11-216N21.2, RP11-628J14.1, PCP2, DDX11L1, PTP4A2P2, SLA2, DYTN, SH3BGRL2, GLA, SLC8A3, OVOS2P, LAT, RP11-1180F24.1, GRM6, SCLT1, PCNP, GP1BB,
GFAP, FYB1, AC006116.14, SPATA3, SKAP2, LST1, ZNF271P, M1AP, AP000705.8, AC006509.7, CFAP161, PGBDF, CLECL1, TREML1, ACSBG1, BCAS2P2, MEIS1, GP5, TEX9, RP11-203M5.6, NCOA4, FAM30C, ANGPT4, TBPL1, FAM81B,
ITGA2B, TMEM50A, PRORY, GUCY1B1, DDX11L2, ALOX12, NRGN, TNNC2, MCTP1, TMEM140, ZFAND1, RGS6, AQP10, GOLGA6L7, JSRP1, MTURN, EDDM3CP, ELOVL7, SLFN14, RP1-102G20.2, DRC7, SBSPON, TRBV12-3, RP11-142C4.5, P2RX1,
TRBV7-2, ZNF365, CIDECP1, RP11-290O12.1, GRHL1, TSPAN2, CTC-435M10.3, LYPLAL1, SRSF8, HACD4, ANKRD55, TM6SF1, DCLRE1A, LENEP, SMPD4P1, MARCKSL1P2, C2orf68, CARD16, SIGLECL1, TMSB15A, CNTD1, CXCR2P1, UNC45B, TOPAZ1, GPSM3,
RP11-179A10.2, ARHGAP18, RP11-128A6.3, RPS15AP3, PTGS1, AP1S2, TRBV6-6, CD226, TLR10, GFI1B, MAX, CTA-253N17.1, CLK3P2, PRKAR2B, LY6G6F, CAPN11, SLC35D3, TXNL4B, ATP6V1E1P1, KRTAP10-6, CATSPER1, MYZAP, INKA2, RP3-370M22.8, CCDC175
